Organism: Gallus gallus
Source: Gene Ontology annotations
Aspect: cellular component
Evidence codes: IBA biological aspect of ancestor; IEA electronic annotation; ISS sequence or structural similarity

Genes annotated directly (1):
- GET4 (golgi to ER traffic protein 4): part of, IBA; IEA; ISS

GO term: BAT3 complex
A protein complex found in mammals that transfers tail-anchored (TA) proteins from SGTA to GET3 (ASNA1/TRC4) for targeting to the endoplasmic reticulum membrane. Also chaperones polypeptides from the endoplasmic reticulum retrotranslocation machinery to the proteasome, maintaining the solubility of substrates to improve ER-associated protein degradation (ERAD). Consists of BAG6 (BAT3) and its cofactors GET4 (TRC35) and UBL4A.
Identifier: GO:0071818
Synonyms: Bag6 complex; BAG6-UBL4A-TRC35 complex
Parent terms: is a ER membrane insertion complex
